double-strand break repair via single-strand annealing
Macaca mulatta, Gene Ontology annotations

Repair of a DSB made between two repeated sequences oriented in the same direction occurs primarily by the single strand annealing pathway. The ends of the break are processed by a 5' to 3' exonuclease, exposing complementary single-strand regions of the direct repeats that can anneal, resulting in a deletion of the unique DNA between the direct repeats.

Identifier: GO:0045002
Parent terms: is a double-strand break repair
Child terms with annotated genes: DNA double-strand break processing involved in repair via single-strand annealing (5)
Aspect: biological process
Evidence codes: IBA biological aspect of ancestor; IEA electronic annotation

Genes annotated directly (1):
- RAD52 (RAD52 homolog, DNA repair protein): involved in, IBA; IEA

Further genes annotated to more specific terms (4):
RNF138, RBBP8, SLX4, HELQ
